GO term: regulation of skeletal muscle tissue growth
Species: Rattus norvegicus
Database: Gene Ontology annotations
Description: Any process that modulates the frequency, rate or extent of skeletal muscle growth.
Identifier: GO:0048631
Parent terms: is a regulation of developmental growth
Regulates: regulates skeletal muscle tissue growth
Child terms with annotated genes: negative regulation of skeletal muscle tissue growth (2); positive regulation of skeletal muscle tissue growth (6)
Aspect: biological process
Evidence codes: ISO sequence orthology; ISS sequence or structural similarity

Genes annotated directly (1):
- Dll1 (delta like canonical Notch ligand 1): involved in, ISS; ISO

Further genes annotated to more specific terms (7):
Actn3, Adrb2, Igf2, Mstn, Mtm1, Rps6kb1, Tll2
